CCNT1 (Homo sapiens): relations recorded in curated interaction databases

CCNT1 interacts with ABTB2 (BioGRID) [PMID 33961781]; ACTC1 (BioGRID) [PMID 30890647]; ADARB1 (BioGRID) [PMID 32433965]; AFF1 (IntAct/BioGRID) [PMID 19956800, 20153263, 21030982, 24367103, 27684187]; AFF4 (IntAct/BioGRID/HPRD) [PMID 12065898, 20153263, 21729782, 26186194, 27684187, 28514442 and 1 more]; AHR (BioGRID/HPRD) [PMID 12917420]; AIRE (BioGRID) [PMID 27365398]; AKAP13 (BioGRID) [PMID 32203420]; APBA1 (BioGRID) [PMID 33961781]; AR (IntAct/BioGRID) [PMID 33640491]; ARHGAP21 (BioGRID) [PMID 32203420]; ARHGAP29 (BioGRID) [PMID 32203420]; ARHGEF15 (BioGRID) [PMID 32203420]; ARHGEF9 (BioGRID) [PMID 32203420]; ASF1A (BioGRID) [PMID 34079125]; ATAD3A (BioGRID) [PMID 27684187]; ATF1 (BioGRID) [PMID 29884807]; ATXN2L (IntAct/BioGRID) [PMID 24981860]; BARD1 (BioGRID) [PMID 22990118]; BRD4 (BIND/IntAct/DIP/BioGRID) [PMID 16109376, 16109377, 17690245, 18039861, 20098423, 21555454 and 7 more]; BRDT (BioGRID) [PMID 17690245, 30554943]; C11orf58 (BioGRID) [PMID 22939629]; C1orf35 (IntAct/BioGRID) [PMID 24981860]; CACNG2 (IntAct/BioGRID) [PMID 26186194, 28514442, 33961781]; CBX4 (IntAct/BioGRID) [PMID 24981860].
CCNT1 interacts with CCNC (DIP) [PMID 20098423]; CCNT2 (BioGRID/HPRD) [PMID 10983978, 24981860]; CCT7 (HPRD) [PMID 16109376]; CDC73 (IntAct/DIP) [PMID 26659056]; CDK1 (BioGRID) [PMID 36736316]; CDK10 (BioGRID) [PMID 36736316]; CDK11B (BioGRID) [PMID 24981860]; CDK14 (BioGRID) [PMID 36736316]; CDK6 (IntAct/BioGRID) [PMID 26186194, 28514442, 33961781]; CDK8 (IntAct/DIP) [PMID 20098423]; CDK9 (BIND/IntAct/DIP/BioGRID/HPRD) [PMID 9491887, 9499409, 9872325, 10465067, 10574912, 10958691 and 58 more]; CEBPB (BioGRID) [PMID 17251582]; CEP63 (IntAct) [PMID 35709258]; CIITA (BioGRID) [PMID 28555140]; CLK2 (IntAct/BioGRID) [PMID 32707033]; CLK3 (IntAct/BioGRID) [PMID 32707033]; CLUAP1 (BioGRID) [PMID 29615496]; COMTD1 (IntAct/BioGRID) [PMID 26186194, 28514442, 33961781]; CPSF1 (IntAct/BioGRID) [PMID 24981860]; CPSF2 (IntAct/BioGRID/HPRD) [PMID 10983978, 24981860]; CPSF6 (IntAct/BioGRID) [PMID 24981860]; CPSF7 (IntAct/BioGRID) [PMID 24981860]; CSNK1D (IntAct/BioGRID) [PMID 24981860]; CSNK1E (IntAct/BioGRID) [PMID 24981860]; CTR9 (IntAct/DIP/BioGRID) [PMID 26496610, 26659056].
CCNT1 interacts with CTSE (IntAct/BioGRID) [PMID 28514442, 33961781]; CTTN (IntAct/BioGRID) [PMID 24981860]; DAB2 (BioGRID) [PMID 22323290]; DCAF13 (IntAct/BioGRID) [PMID 24981860]; DDA1 (BioGRID) [PMID 37689310]; DDOST (BioGRID) [PMID 35271311]; DDX21 (BioGRID) [PMID 35271311]; DDX42 (IntAct/BioGRID) [PMID 24981860]; DDX5 (BioGRID) [PMID 27684187]; DDX56 (IntAct/BioGRID) [PMID 24981860]; DOCK9 (BioGRID) [PMID 32203420]; DOT1L (BioGRID) [PMID 35850772]; DPF2 (BioGRID) [PMID 28533407]; DYRK2 (IntAct/BioGRID) [PMID 32707033]; EGLN3 (BioGRID) [PMID 26972000]; EIF5A (IntAct/BioGRID) [PMID 24981860]; ELL (BioGRID) [PMID 32152128]; ELL2 (IntAct/BioGRID) [PMID 21729782]; ELL3 (IntAct/BioGRID) [PMID 26186194, 28514442, 33961781]; EP300 (IntAct) [PMID 19387490]; EPB41L2 (IntAct/BioGRID) [PMID 24981860]; EPB41L3 (BioGRID) [PMID 33961781]; EPB41L5 (BioGRID) [PMID 33961781]; ESR1 (BIND/IntAct/BioGRID/HPRD) [PMID 15940264, 31527615]; ESR2 (BioGRID) [PMID 29509190].
CCNT1 interacts with FAM76B (IntAct/BioGRID) [PMID 24981860]; FAM98A (IntAct/BioGRID) [PMID 24981860]; FGF12 (BioGRID) [PMID 33961781]; FIP1L1 (IntAct/BioGRID) [PMID 24981860]; FUS (BioGRID) [PMID 29884807]; GNAI3 (BioGRID) [PMID 22939629]; GRIPAP1 (BioGRID/HPRD) [PMID 11704662]; GRN (BIND/BioGRID/HPRD) [PMID 12588988, 35831314]; GTF2F1 (BioGRID) [PMID 12591939]; H3-3A (BioGRID) [PMID 36089195]; H3-3B (BioGRID) [PMID 36089195]; HEXIM1 (BIND/IntAct/DIP/BioGRID/HPRD) [PMID 12832472, 14580347, 15169877, 15201869, 15855166, 15940264 and 13 more]; HEXIM2 (IntAct/BioGRID/HPRD) [PMID 15994294, 27684187, 28514442, 33961781]; HIC2 (HPRD) [PMID 12944466]; HNF4A (BIND) [PMID 14988562]; HNRNPA1 (BioGRID) [PMID 17643375]; HNRNPH1 (BioGRID) [PMID 26760575]; HNRNPR (BioGRID) [PMID 27684187]; HSPB1 (BioGRID) [PMID 27684187]; HTATSF1 (BioGRID) [PMID 11780068]; HTN1 (HPRD) [PMID 12832472]; JMJD6 (IntAct) [PMID 24360279]; KAT2B (IntAct/BioGRID) [PMID 12486002, 21220424]; KDF1 (BioGRID) [PMID 32239614]; KDM1B (BioGRID) [PMID 20670891].
CCNT1 interacts with KIF14 (BioGRID) [PMID 31586073]; KMT2A (IntAct/BioGRID) [PMID 20153263, 20541477, 22094252]; KPNA4 (BioGRID) [PMID 27684187]; LARP7 (IntAct/DIP/BioGRID) [PMID 18281698, 18483487, 20562857, 24367103, 26725010, 27684187 and 4 more]; LEO1 (BioGRID) [PMID 22939629]; LRPAP1 (IntAct/BioGRID) [PMID 24981860]; LRRK2 (IntAct) [PMID 31046837]; MACROH2A2 (IntAct/BioGRID) [PMID 28514442, 33961781]; MAPK6 (IntAct/BioGRID) [PMID 26972000]; MAX (BioGRID) [PMID 17700062]; MDFIC (BioGRID) [PMID 12944466]; MECP2 (IntAct/BioGRID) [PMID 24981860]; MED1 (BioGRID/HPRD) [PMID 16109376, 35831314]; MED12 (DIP/HPRD) [PMID 16109376, 20098423]; MED13 (DIP) [PMID 20098423]; MED14 (HPRD) [PMID 16109376]; MED15 (DIP) [PMID 20098423]; MED17 (HPRD) [PMID 16109376]; MED24 (HPRD) [PMID 16109376]; MED26 (IntAct/BioGRID) [PMID 21729782]; MEN1 (BioGRID) [PMID 35850772]; MEPCE (IntAct/BioGRID) [PMID 17643375, 24981860, 29845934]; METTL17 (BioGRID) [PMID 24981860]; MFAP1 (IntAct/BioGRID) [PMID 24981860]; MKI67 (IntAct/BioGRID) [PMID 26949251].
CCNT1 interacts with MLLT1 (IntAct/BioGRID) [PMID 20153263, 33961781]; MLLT3 (IntAct/DIP/BioGRID) [PMID 20431927, 20541477, 20854876, 21729782, 22094252, 26659056]; MRPS11 (IntAct/BioGRID) [PMID 24981860]; MVP (BioGRID) [PMID 27684187]; MYC (BioGRID/HPRD) [PMID 11673469, 12944920, 17700062, 19818711, 29467282, 30415952]; NAA40 (BioGRID) [PMID 33916271]; NCL (BioGRID/HPRD) [PMID 10983978, 35831314]; NCOA2 (BIND/BioGRID/HPRD) [PMID 11704662]; NHERF1 (BioGRID) [PMID 33961781]; NPM1 (BioGRID) [PMID 27684187]; NR2C2 (BioGRID) [PMID 30463901]; NSD3 (BioGRID) [PMID 20670891]; NSRP1 (IntAct/BioGRID) [PMID 24981860]; NTRK1 (BioGRID) [PMID 25921289]; NUDT21 (IntAct/BioGRID) [PMID 24981860]; NUFIP1 (BIND/BioGRID/HPRD) [PMID 15107825]; NUFIP2 (IntAct/BioGRID) [PMID 24981860]; OST4 (BioGRID) [PMID 35271311]; OTUD6A (BioGRID) [PMID 35768646]; OXSR1 (BioGRID) [PMID 35831314]; PAF1 (IntAct/DIP) [PMID 26659056]; PAFAH1B1 (BioGRID) [PMID 35831314]; PCBP1 (BioGRID) [PMID 27684187]; PFN1 (BioGRID) [PMID 33596420]; PGC (BioGRID) [PMID 18200011].
CCNT1 interacts with PIK3CA (IntAct) [PMID 34591642]; PIP4K2A (IntAct/BioGRID) [PMID 24981860, 28514442, 33961781]; PJA2 (BioGRID) [PMID 28345603]; PLEKHA4 (BioGRID) [PMID 31091453]; PML (BioGRID/HPRD) [PMID 12727882, 28555140, 34795231]; PMS1 (BioGRID) [PMID 17148452]; POLR2A (DIP/BioGRID/HPRD) [PMID 10983978, 12591939, 20562857]; POP1 (IntAct/BioGRID) [PMID 24981860]; PPARGC1A (HPRD) [PMID 10983978]; PPIL4 (IntAct/BioGRID) [PMID 24981860]; PPP1R10 (IntAct/BioGRID) [PMID 24981860]; PRKCI (BioGRID) [PMID 19208825]; PRKN (BioGRID) [PMID 35509820]; PRP4K (IntAct/BioGRID) [PMID 24981860]; PRPF4 (IntAct/BioGRID) [PMID 24981860]; PRPF40A (IntAct/BioGRID) [PMID 24981860]; PRPS1 (BioGRID) [PMID 35831314]; PSPC1 (IntAct/BioGRID) [PMID 24981860, 35271311]; PTBP3 (IntAct) [PMID 22575643]; PURA (BioGRID/HPRD) [PMID 11730934]; RARA (BioGRID) [PMID 27684187]; RB1 (BioGRID) [PMID 35831314]; RBM15B (IntAct/BioGRID) [PMID 24981860]; RBM25 (IntAct/BioGRID) [PMID 24981860]; RCL1 (IntAct/BioGRID) [PMID 24981860].
CCNT1 interacts with RECQL4 (BioGRID) [PMID 29229926]; RICTOR (BioGRID) [PMID 35973513]; RN7SK (BioGRID) [PMID 15201869]; RNF31 (BioGRID) [PMID 27545878]; RNF4 (BioGRID) [PMID 29180619]; RPL24 (BioGRID) [PMID 27684187]; RPL6 (BioGRID) [PMID 27684187]; RPS13 (BioGRID) [PMID 27684187]; RPS14 (BioGRID) [PMID 27684187]; RPS16 (BioGRID) [PMID 35271311]; RPS19 (IntAct/BioGRID) [PMID 24981860]; RPS27A (BioGRID) [PMID 27684187, 33961781]; RPS9 (BioGRID) [PMID 22939629, 27684187]; RPSA (IntAct/BioGRID) [PMID 24981860]; SART1 (IntAct/BioGRID) [PMID 24981860]; SENP2 (IntAct) [PMID 24981860]; SERBP1 (BioGRID) [PMID 27684187]; SF3B4 (IntAct/BioGRID) [PMID 24981860]; SIAH1 (BioGRID) [PMID 35524561]; SIAH2 (BioGRID) [PMID 35524561]; SKP2 (HPRD) [PMID 11689688]; SLTM (IntAct/BioGRID) [PMID 24981860]; SLX4 (BioGRID) [PMID 37071664]; SMAD1 (IntAct) [PMID 19914168]; SMAD3 (IntAct) [PMID 19914168].
CCNT1 interacts with SNIP1 (IntAct/BioGRID) [PMID 24981860]; SNRNP70 (BioGRID) [PMID 29802200]; SNW1 (IntAct/BioGRID) [PMID 19818711, 20467437, 35831314]; SOX2 (IntAct/BioGRID) [PMID 23667531]; SUPT5H (BioGRID/HPRD) [PMID 10958691, 11145967, 14580347, 15201869, 35831314]; TACO1 (IntAct/BioGRID) [PMID 24981860]; TAF1 (BioGRID) [PMID 22939629]; TAF15 (BioGRID) [PMID 29884807]; TAF2 (IntAct/BioGRID) [PMID 24981860]; TAF7 (IntAct/DIP/BioGRID) [PMID 18391197]; TBP (DIP) [PMID 20562857]; TCEA1 (IntAct/DIP) [PMID 20562857]; TERF1 (BioGRID) [PMID 20811636]; TERF2 (BioGRID) [PMID 20811636]; TERF2IP (BioGRID) [PMID 34079125]; TIAM1 (BioGRID) [PMID 32203420]; TIPARP (BioGRID) [PMID 35439318]; TMEM150A (IntAct/BioGRID) [PMID 26186194, 28514442, 33961781]; TNFRSF1B (BioGRID) [PMID 33961781]; TOP1 (IntAct/BioGRID) [PMID 24981860]; TOX4 (IntAct/BioGRID) [PMID 24981860]; TP53 (BioGRID) [PMID 32807901]; TP53BP1 (BioGRID) [PMID 22939629]; TP73 (IntAct/BioGRID) [PMID 16135803]; TRIM22 (BioGRID) [PMID 28555140].
CCNT1 interacts with TRIM28 (BioGRID) [PMID 27684187]; TRIM67 (BioGRID) [PMID 36215168]; TUBB4B (BioGRID) [PMID 22939629]; U2AF2 (DIP) [PMID 20562857]; UBA52 (BioGRID) [PMID 33961781]; UBB (BioGRID) [PMID 33961781]; UBC (BioGRID) [PMID 33961781]; UBE2A (BioGRID) [PMID 22592529]; VAV3 (BioGRID) [PMID 32203420]; VIRMA (BioGRID) [PMID 29507755]; WDR82 (IntAct/BioGRID) [PMID 24981860]; WWP2 (BioGRID) [PMID 31048545]; XRCC6 (BioGRID) [PMID 30585729]; YY1 (IntAct/BioGRID) [PMID 24981860]; ZC3HAV1 (BioGRID) [PMID 27684187]; ZRANB1 (BioGRID) [PMID 35944360].
CCNT1 is in a complex with AFF1 (CORUM) [PMID 20159561]; AFF4 (CORUM) [PMID 20159561]; BRD4 (CORUM) [PMID 16109376, 16109377]; CCNT2 (CORUM) [PMID 20159561]; CDK7 (CORUM) [PMID 15546612]; CDK8 (CORUM) [PMID 15546612]; CDK9 (IntAct/CORUM) [PMID 9499409, 10574912, 10733565, 10866664, 10983978, 11145967 and 14 more]; CPSF2 (CORUM) [PMID 10983978]; EAF1 (CORUM) [PMID 20159561]; ELL (CORUM) [PMID 20159561]; ELL2 (CORUM) [PMID 20159561]; ELL3 (CORUM) [PMID 20159561]; EP300 (CORUM) [PMID 15546612]; GRN (CORUM) [PMID 12588988]; HEXIM1 (CORUM) [PMID 12832472, 14580347, 16109377, 18483487]; INPP5K (CORUM) [PMID 15546612]; LARP7 (CORUM) [PMID 18483487]; MAML1 (CORUM) [PMID 15546612]; MED1 (CORUM) [PMID 15546612, 16109376, 16109377]; MED12 (CORUM) [PMID 16109376]; MED14 (CORUM) [PMID 16109376]; MED17 (CORUM) [PMID 16109376]; MED24 (CORUM) [PMID 16109376]; MLLT1 (CORUM) [PMID 20159561]; MLLT3 (CORUM) [PMID 20159561].
CCNT1 is in a complex with NCL (CORUM) [PMID 10983978]; NOTCH1 (CORUM) [PMID 15546612]; POLR2A (CORUM) [PMID 10983978, 15546612]; PPARGC1A (CORUM) [PMID 10983978]; RBPJ (CORUM) [PMID 15546612]; SKP2 (CORUM) [PMID 11689688]; SUPT16H (CORUM) [PMID 15546612]; SUPT5H (CORUM) [PMID 11145967]; SUPT6H (CORUM) [PMID 15546612].